Organism: Homo sapiens
Source: GenCC gene-disease validity submissions

Genes (1):
- HMGB3 (high mobility group box 3): limited (unknown, Labcorp Genetics (formerly Invitae)) PMID:15358624 PMID:24993872; limited (x-linked, G2P) PMID:24993872

Disease: X-linked colobomatous microphthalmia-microcephaly-intellectual disability-short stature syndrome
Identifier: MONDO:0010485
